cytoskeletal anchoring at plasma membrane (GO:0007016)
Drosophila melanogaster, FlyEnrichr library GO Biological Process 2018

Set type: genes annotated to a Gene Ontology biological process

Genes (12):
Actn, alpha-Cat, Ank, by, Dg, Fak, Ilk, p130CAS, Pax, rhea, Scgdelta, Vinc
